# guanine transmembrane transporter activity

Organism: Rattus norvegicus
Source: Gene Ontology annotations
Aspect: molecular function
Evidence codes: IEA electronic annotation; ISO sequence orthology; ISS sequence or structural similarity

Enables the transfer of guanine, 2-amino-6-hydroxypurine, from one side of a membrane to the other.

Genes annotated directly (4):
- Slc29a1 (solute carrier family 29 member 1): enables, IEA; ISO
- Slc29a2 (solute carrier family 29 member 2): enables, ISS; ISO
- Slc29a3 (solute carrier family 29 member 3): enables, ISS; ISO
- Slc43a3 (solute carrier family 43, member 3): enables, ISO

Identifier: GO:0015208
Parent terms: is a purine nucleobase transmembrane transporter activity
